Organism: Candidozyma auris
Source: Gene Ontology annotations
Aspect: molecular function
Evidence codes: IEA electronic annotation

Genes annotated directly (1):
- B9J08_003664: enables, IEA

Further genes annotated to more specific terms (3):
CJI97_005203 CJI97_002124 B9J08_002281

GO term: transcription factor binding
Binding to a transcription factor, a protein required to initiate or regulate transcription.
Identifier: GO:0008134
Synonyms: TF binding
Parent terms: is a protein binding
Child terms with annotated genes: general transcription initiation factor binding (3)
